Organism: Homo sapiens
Source: GenCC gene-disease validity submissions

Genes (1):
- SEC61A1 (SEC61 translocon subunit alpha 1): moderate (autosomal dominant, ClinGen) PMID:27392076 PMID:28782633

Disease: SEC61A1 deficiency
Identifier: MONDO:0100337
